TNS1 (Homo sapiens): relations recorded in MSigDB transcription factor motif sets

TNS1 has its expression controlled by HNF1A; MAZ; NR1H4; PAX4; PITX2; PPARA; REPIN1; SREBF1; TCF12; TCF3; ZBTB18.